GO term: response to oleic acid
Species: Mus musculus
Database: Gene Ontology annotations
Description: Any process that results in a change in state or activity of a cell or an organism (in terms of movement, secretion, enzyme production, gene expression, etc.) as a result of an oleic acid stimulus.
Identifier: GO:0034201
Synonyms: response to oleate
Parent terms: is a response to fatty acid
Child terms with annotated genes: cellular response to oleic acid (3)
Aspect: biological process
Evidence codes: IEA electronic annotation; ISO sequence orthology

Genes annotated directly (2):
- Aacs (acetoacetyl-CoA synthetase): involved in, ISO
- Cps1 (carbamoyl-phosphate synthetase 1): involved in, IEA

Further genes annotated to more specific terms (2):
- Dgat2 (diacylglycerol O-acyltransferase 2)
- Ass1 (argininosuccinate synthetase 1)
